# WP_TRANS_SULFURATION_PATHWAY

Organism: Homo sapiens
Source: MSigDB 2026.2.Hs, WikiPathways

Trans sulfuration pathway

Members (11):
CTH, MTR, DNMT1, AHCY, CBS, GCLM, GOT1, ENSG00000274276, MAT2B, MPST, CSAD

Exact source: WP2333
